# cysteine synthase activity

Organism: Candida parapsilosis CDC317
Source: Gene Ontology annotations
Aspect: molecular function
Evidence codes: IEA electronic annotation

Catalysis of the reaction: O3-acetyl-L-serine + hydrogen sulfide = L-cysteine + acetate.

Genes annotated directly (1):
- CPAR2_300800 (uncharacterized protein): enables, IEA

Identifier: GO:0004124
Synonyms: cysteine synthase activity, acting on O-acetyl-L-serine
Parent terms: is a transferase activity, transferring alkyl or aryl (other than methyl) groups
